# regulation of mitotic nuclear division

Organism: Homo sapiens
Source: Gene Ontology annotations
Aspect: biological process
Evidence codes: IBA biological aspect of ancestor; IDA direct assay; IEA electronic annotation; IMP mutant phenotype; NAS non-traceable author statement; TAS traceable author statement

Any process that modulates the frequency, rate or extent of mitosis.

Genes annotated directly (21):
- BORA (BORA aurora kinase A activator): involved in, IMP PMID:18521620; IBA
- CAV2 (caveolin 2): involved in, IDA PMID:18081315
- CCDC8 (coiled-coil domain containing 8 subunit of 3M complex): involved in, IMP PMID:24793695; IBA
- CDC25C (cell division cycle 25C): involved in, TAS PMID:1828290
- CDCA2 (cell division cycle associated 2): involved in, IBA
- CUL7 (cullin 7): involved in, IMP PMID:24793695; IBA; IEA
- CUL9 (cullin 9): involved in, IMP PMID:24793696; IBA; IEA
- DAPK3 (death associated protein kinase 3): involved in, TAS
- FBXO43 (F-box protein 43): involved in, IEA; IBA
- FBXO5 (F-box protein 5): involved in, IEA
- FBXW5 (F-box and WD repeat domain containing 5): involved in, IEA
- KIF20B (kinesin family member 20B): involved in, NAS PMID:11470801
- L3MBTL1 (L3MBTL histone methyl-lysine binding protein 1): involved in, IMP PMID:10445843
- MKI67 (marker of proliferation Ki-67): involved in, IDA PMID:27362226; IBA
- NEK2 (NIMA related kinase 2): involved in, TAS PMID:9430639
- OBSL1 (obscurin like cytoskeletal adaptor 1): involved in, IMP PMID:24793695
- PDXP (pyridoxal phosphatase): involved in, IMP PMID:15580268
- PIN1 (peptidylprolyl cis/trans isomerase, NIMA-interacting 1): involved in, TAS PMID:10391244
- PKMYT1 (protein kinase, membrane associated tyrosine/threonine 1): involved in, TAS PMID:9001210
- PRMT5 (protein arginine methyltransferase 5): involved in, TAS PMID:9843966
- RCC1 (regulator of chromosome condensation 1): involved in, IDA PMID:15014043

Further genes annotated to more specific terms (99):
- ANAPC11 (anaphase promoting complex subunit 11)
- ANAPC15 (anaphase promoting complex subunit 15)
- ANAPC5 (anaphase promoting complex subunit 5)
- ANAPC7 (anaphase promoting complex subunit 7)
- APC (APC regulator of Wnt signaling pathway)
- ATM (ATM serine/threonine kinase)
- AURKA (aurora kinase A)
- AURKB (aurora kinase B)
- AURKC (aurora kinase C)
- BIRC5 (baculoviral IAP repeat containing 5)
- BMP4 (bone morphogenetic protein 4)
- BMP7 (bone morphogenetic protein 7)
- BTC (betacellulin)
- BUB1 (BUB1 mitotic checkpoint serine/threonine kinase)
- BUB1B (BUB1 mitotic checkpoint serine/threonine kinase B)
- BUB3 (BUB3 mitotic checkpoint protein)
- CCNB1 (cyclin B1)
- CD28 (CD28 molecule)
- CDC16 (cell division cycle 16)
- CDC20 (cell division cycle 20)
- CDC23 (cell division cycle 23)
- CDCA8 (cell division cycle associated 8)
- CDK5RAP2 (CDK5 regulatory subunit associated protein 2)
- CENPF (centromere protein F)
- CHEK1 (checkpoint kinase 1)
- CUL3 (cullin 3)
- DLGAP5 (DLG associated protein 5)
- DMRT1 (doublesex and mab-3 related transcription factor 1)
- DRD3 (dopamine receptor D3)
- DUSP1 (dual specificity phosphatase 1)
- DYNC1H1 (dynein cytoplasmic 1 heavy chain 1)
- DYNC1I1 (dynein cytoplasmic 1 intermediate chain 1)
- DYNC1I2 (dynein cytoplasmic 1 intermediate chain 2)
- DYNC1LI1 (dynein cytoplasmic 1 light intermediate chain 1)
- DYNLL1 (dynein light chain LC8-type 1)
- DYNLL2 (dynein light chain LC8-type 2)
- DYNLRB1 (dynein light chain roadblock-type 1)
- DYNLRB2 (dynein light chain roadblock-type 2)
- DYNLT1 (dynein light chain Tctex-type 1)
- DYNLT3 (dynein light chain Tctex-type 3)
- EDN1 (endothelin 1)
- EDN3 (endothelin 3)
- EGF (epidermal growth factor)
- EPGN (epithelial mitogen)
- EREG (epiregulin)
- ESPL1 (extra spindle pole bodies like 1, separase)
- GEN1 (GEN1 structure-specific endonuclease)
- HASPIN (histone H3 associated protein kinase)
- IGF1 (insulin like growth factor 1)
- IGF2 (insulin like growth factor 2)
- IK (IK cytokine)
- IL1A (interleukin 1 alpha)
- IL1B (interleukin 1 beta)
- INCENP (inner centromere protein)
- INS (insulin)
- INSR (insulin receptor)
- KLHL22 (kelch like family member 22)
- KNL1 (kinetochore scaffold 1)
- KNTC1 (kinetochore associated 1)
- LCMT1 (leucine carboxyl methyltransferase 1)
- LRP5 (LDL receptor related protein 5)
- MAD1L1 (mitotic arrest deficient 1 like 1)
- MAD2L1 (mitotic arrest deficient 2 like 1)
- MAD2L1BP (MAD2L1 binding protein)
- MAD2L2 (mitotic arrest deficient 2 like 2)
- NDC80 (NDC80 kinetochore complex component)
- NME6 (NME/NM23 nucleoside diphosphate kinase 6)
- NSMCE2 (NSE2 SUMO ligase component of SMC5/6 complex)
- NUF2 (NUF2 component of NDC80 kinetochore complex)
- NUP62 (nucleoporin 62)
- NUSAP1 (nucleolar and spindle associated protein 1)
- PDGFB (platelet derived growth factor subunit B)
- PDGFRB (platelet derived growth factor receptor beta)
- PHIP (PHIP subunit of CUL4-Ring ligase complex)
- PLK1 (polo like kinase 1)
- PRAP1 (proline rich acidic protein 1)
- PRP4K (pre-mRNA processing factor kinase PRP4K)
- RAD21 (RAD21 cohesin complex component)
- RB1 (RB transcriptional corepressor 1)
- SKA1 (spindle and kinetochore associated complex subunit 1)
- SKA3 (spindle and kinetochore associated complex subunit 3)
- SPC24 (SPC24 component of NDC80 kinetochore complex)
- SPC25 (SPC25 component of NDC80 kinetochore complex)
- SPDL1 (spindle apparatus coiled-coil protein 1)
- TEX14 (testis expressed 14, intercellular bridge forming factor)
- TGFA (transforming growth factor alpha)
- TNF (tumor necrosis factor)
- TOM1L1 (target of myb1 like 1 membrane trafficking protein)
- TOM1L2 (target of myb1 like 2 membrane trafficking protein)
- TPR (translocated promoter region, nuclear basket protein)
- TRIP13 (thyroid hormone receptor interactor 13)
- TTK (TTK protein kinase)
- UBE2C (ubiquitin conjugating enzyme E2 C)
- USP44 (ubiquitin specific peptidase 44)
- XRCC3 (X-ray repair cross complementing 3)
- ZNF207 (zinc finger protein 207)
- ZW10 (zw10 kinetochore protein)
- ZWILCH (zwilch kinetochore protein)
- ZWINT (ZW10 interacting kinetochore protein)

Identifier: GO:0007088
Synonyms: regulation of mitosis
Parent terms: is a regulation of mitotic cell cycle; is a regulation of cell cycle process; is a regulation of nuclear division
Regulates: regulates mitotic nuclear division
Child terms with annotated genes: negative regulation of mitotic nuclear division (38); positive regulation of mitotic nuclear division (42); regulation of mitotic cell cycle spindle assembly checkpoint (33)
